# mmu-miR-190a-5p

Organism: Mus musculus
Source: RegNetwork

Targets (242):
1700019A02Rik, 2700049A03Rik, Abtb3, Actn4, Adgrb3, Adipor2, Ago4, Ahsa2, Akap14, Akap9, Ang, Arap1, Arfgef1, Arhgef40, Arpc5, Atad2, Atp11a, Atp1a3, Auh, Bach2, BC049635, BC052040, BC065397, Bcar3, Bdnf,
Bean1, Bhlhb9, Birc6, Blm, Bmp5, Boc, Brinp3, Bud13, Cacna1d, Camk1d, Capn2, Ccar1, Ccdc25, Cebpa, Celf4, Cenpn, Chpf2, Chst12, Cmtr1, Coq10b, Cplx2, Cpne3, Cps1, Cramp1, Crbn,
Cryzl1, Ctdnep1, Cxxc4, Cyb5a, Cygb, Dazap1, Dcaf1, Dennd5b, Dmd, Dnajc14, Dnajc25, Dnmt3l, Dop1b, Dsg3, Dync1i1, Eif4a2, Eif5, Elavl4, En2, Enpp2, Epc2, Ergic2, F13b, Fam161a, Fam241a,
Farsb, Fasl, Fgf10, Fgf14, Fndc3b, Foxp2, Fxr1, Gadl1, Gm10488, Gm5168, Gm5592, Gm5935, Gphn, Gria1, Gsx2, Hat1, Haus4, Hbs1l, Hc, Heca, Hgf, Hmgb3, Hsd17b4, Il6, Ildr1,
Irs4, Itm2a, Kat6b, Kcna5, Kcnj6, Kif20b, Kpna4, Larp1b, Lhx9, Lmcd1, Lrrn3, Lsm10, Ltn1, Lyar, Mamdc2, Marchf6, Mat2b, Mb21d2, Mbnl3, Mex3b, Mfsd6, Mta2, Mtm1, Myo5a, Myo5b,
Naa25, Nbea, Nedd8, Nfia, Nfkbiz, Nfx1, Nfyc, Nkrf, Nkx6-1, Nlgn1, Nop2, Nr4a1, Nrxn1, Nup37, Olfm3, Pacsin1, Paip1, Pde3b, Pdgfd, Phf20l1, Pitx2, Pla2g4a, Plcxd3, Ppp1r1c, Ppp2r1b,
Pptc7, Pramel17, Prep, Prl7b1, Psmd10, Ptp4a1, Ptprs, Rab3gap2, Rbak, Rbbp7, Rbl1, Rbp4, Riok1, Rnf146, Rock1, Rp1, Rsbn1, Rwdd1, Samd4, Sap30, Scaf1, Scrg1, Sec14l1, Sema6a, Septin3,
Serpinb12, Serpinb9f, Sestd1, Setbp1, Sfswap, Slc17a6, Slc25a21, Slc26a3, Slc30a4, Slc33a1, Slc6a14, Smad2, Smarcad1, Smc6, Snx7, Sptbn1, Srsf1, St6galnac3, Stc1, Steap1, Stk35, Sucla2, Sycp3, Synj2, Tank,
Tbc1d14, Tbrg1, Tcf4, Tcp11, Tent5c, Tial1, Tjp1, Tmbim7, Tmem106b, Tmem181a, Tmem216, Tmem50b, Tnp2, Tnr, Tnrc6a, Tnrc6b, Tnrc6c, Tprg1, Trim36, Trp53inp1, Trps1, Tshz1, Ttc5, Tubgcp3, Tut4,
Vsnl1, Wac, Wbp4, Wdr44, Wsb1, Xrcc4, Ythdf3, Ywhae, Zbtb20, Zbtb49, Zc3h6, Zcchc12, Zfp2, Zfp511, Zfp946, Zic3, Zswim9
